Organism: Homo sapiens
Source: miEAA, miRPathDB GO Biological process mature

microRNAs (98):
hsa-miR-222-3p hsa-miR-155-5p hsa-miR-133b hsa-miR-185-5p hsa-miR-30a-5p hsa-miR-451a hsa-miR-101-3p hsa-miR-181b-5p hsa-miR-744-5p hsa-miR-26a-5p hsa-miR-27a-5p hsa-miR-376c-3p hsa-miR-182-5p hsa-miR-22-3p hsa-miR-135a-5p hsa-miR-202-3p hsa-miR-105-5p hsa-miR-181a-5p hsa-miR-125a-5p hsa-miR-4799-5p hsa-miR-128-3p hsa-miR-21-5p hsa-miR-140-5p hsa-miR-133a-3p hsa-miR-125b-1-3p
hsa-miR-34c-5p hsa-miR-145-5p hsa-miR-125b-5p hsa-miR-126-3p hsa-miR-429 hsa-miR-34a-5p hsa-miR-138-5p hsa-miR-25-3p hsa-miR-195-5p hsa-miR-378a-3p hsa-miR-135b-5p hsa-miR-199a-3p hsa-miR-183-5p hsa-miR-647 hsa-miR-3678-3p hsa-miR-92a-3p hsa-miR-31-3p hsa-miR-15b-5p hsa-miR-26b-5p hsa-miR-30a-3p hsa-miR-27a-3p hsa-miR-128-2-5p hsa-miR-590-5p hsa-miR-205-5p hsa-miR-132-3p
hsa-miR-152-3p hsa-miR-32-5p hsa-miR-19b-3p hsa-miR-497-5p hsa-miR-194-5p hsa-miR-574-3p hsa-miR-181c-5p hsa-miR-29b-3p hsa-miR-3148 hsa-miR-200a-3p hsa-miR-130b-3p hsa-miR-214-3p hsa-miR-34a-3p hsa-miR-221-3p hsa-miR-9-5p hsa-miR-146a-5p hsa-miR-18a-5p hsa-miR-200a-5p hsa-miR-200b-3p hsa-miR-186-5p hsa-miR-218-5p hsa-let-7c-5p hsa-miR-29a-3p hsa-miR-424-5p hsa-miR-144-3p
hsa-miR-23b-3p hsa-miR-128-1-5p hsa-miR-23a-3p hsa-miR-143-3p hsa-miR-96-5p hsa-miR-200c-3p hsa-miR-206 hsa-miR-1-3p hsa-miR-15a-5p hsa-miR-106a-5p hsa-miR-495-3p hsa-miR-204-5p hsa-miR-103a-3p hsa-miR-124-3p hsa-miR-130a-3p hsa-miR-27b-3p hsa-miR-19a-3p hsa-miR-4691-5p hsa-miR-203a-3p hsa-miR-503-5p hsa-miR-296-5p hsa-miR-29c-3p hsa-miR-199a-5p

microRNA set: cellular response to growth factor stimulus
